GO term: positive regulation of ERAD pathway
Species: Dictyostelium discoideum
Database: Gene Ontology annotations
Description: Any process that activates or increases the frequency, rate or extent of ERAD pathway.
Identifier: GO:1904294
Synonyms: positive regulation of endoplasmic reticulum-associated degradation; up regulation of endoplasmic reticulum-associated degradation; up regulation of ERAD pathway; up-regulation of endoplasmic reticulum-associated degradation; up-regulation of ERAD pathway; upregulation of endoplasmic reticulum-associated degradation
Parent terms: is a positive regulation of proteasomal protein catabolic process; is a regulation of ERAD pathway; is a positive regulation of response to endoplasmic reticulum stress
Regulates: positively regulates ERAD pathway
Aspect: biological process
Evidence codes: IEA electronic annotation

Genes annotated directly (1):
- DDB_G0267718 (hypothetical protein): involved in, IEA
